PMC8931935-JCB 202104022 DataS2.xlsx-Venn Up-Up correlation-Common To Our Bioset And DMD But Not In Others
Homo sapiens, Enrichr library Rummagene signatures

Study: PMC8931935
Set type: gene sets mined from supplementary tables of open-access papers
Resource: https://rummagene.com/

Labelled up (75):
KHNYN, PDK4, ITIH5, SWAP70, CCDC152, FYB1, MAGEH1, SH3KBP1, ARPC3, HCLS1, CTSH, LCP2, LSP1, NASP, TMEM106A, NRN1, ADAM19, MPHOSPH10, DTL, VOPP1, SLC25A15, INVS, PPP1R9B, ANP32CP, AMOT,
GID8, LAMTOR3, ADAM7, HPGDS, ANP32A, DTWD1, CXCL14, FKBP7, TBXAS1, GUK1, QPRT, CYRIA, TLR7, RILPL2, HR, STAT4, ZSCAN30, CCL18, HPGD, OMD, PSME1, FCGRT, DKK2, CREB3L1, ING4,
GOLM1, MEF2C, MMRN1, CCL3, TCIRG1, ITGAM, FAM110B, SGPL1, MAN1C1, CPT1A, CNTRL, PARP2, SLC16A14, MITD1, LRCH2, C1QB, CCL3L1, SUMF2, CEP112, RBCK1, ARHGAP36, RAB8A, TRPC1, SH3YL1, CCL3L3
